Organism: Caenorhabditis elegans
Source: WormEnrichr library GO Biological Process AutoRIF
Set type: genes linked to the term through PubMed papers that mention both

Genes (44):
- daf-7 (Dauer larva development regulatory growth factor daf-7)
- ptr-24 (SSD domain-containing protein)
- tbc-10 (Rab-GAP TBC domain-containing protein)
- set-16 (PHD-type domain-containing protein)
- arf-6 (ADP-ribosylation factor 6)
- mdt-28 (Coiled-coil domain-containing protein mdt-28)
- aak-2 (5'-AMP-activated protein kinase catalytic subunit alpha-2)
- daf-16 (Forkhead box protein O)
- lst-4 (PX domain-containing protein;Sorting nexin lst-4)
- age-1 (Phosphatidylinositol 3-kinase age-1)
- anoh-1 (Anoctamin)
- arf-1 (ADP-ribosylation factor 1-like 2)
- rab-10 (Ras-related protein Rab-10)
- nhr-1 (Nuclear hormone receptor family member nhr-1;Nuclear receptor domain-containing protein)
- rab-35 (Ras-related protein Rab-35)
- rme-4 (UDENN domain-containing protein)
- daf-2 (Insulin-like receptor subunit beta;Protein kinase domain-containing protein;receptor protein-tyrosine kinase)
- piki-1 (Phosphatidylinositol 3-kinase piki-1)
- ssu-1 (Sulfotransferase ssu-1)
- ced-3 (Cell death protein 3 subunit p17)
- nhr-25 (Nuclear hormone receptor family member nhr-25)
- rab-5 (small monomeric GTPase)
- pod-2 (acetyl-CoA carboxylase;biotin carboxylase)
- acl-7 (Phospholipid/glycerol acyltransferase domain-containing protein)
- fard-1 (Fatty acyl-CoA reductase)
- ehbp-1 (EH domain-binding protein 1)
- ced-1 (Cell death abnormality protein 1)
- ads-1 (Alkyldihydroxyacetonephosphate synthase)
- unc-38 (Acetylcholine receptor subunit alpha-type unc-38)
- ced-8 (Cell death abnormality protein 8)
- acs-2 (Medium-chain acyl-CoA ligase ACSF2, mitochondrial)
- ced-5 (Dedicator of cytokinesis protein 1)
- scav-3 (Sensory neuron membrane protein 2)
- ced-7 (ABC transporter ced-7;ABC transporter domain-containing protein)
- mtm-1 (Phosphatidylinositol-3,5-bisphosphate 3-phosphatase mtm-1)
- acs-4 (long-chain-fatty-acid--CoA ligase)
- ttr-11 (Transthyretin-like family protein)
- far-1 (Fatty-acid and retinol-binding protein 1)
- flcn-1 (Folliculin;Folliculin DENN domain-containing protein;UDENN FLCN/SMCR8-type domain-containing protein)
- fzo-1 (Transmembrane GTPase fzo-1)
- fasn-1 (Fatty acid synthase)
- grl-21 (Ground-like domain-containing protein)
- ced-2 (Cell death abnormality protein 2;SH3 domain-containing protein)
- sbp-1 (Processed sterol regulatory element binding protein sbp-1)

Gene set: phospholipid metabolic process (GO:0006644)
